# cGMP metabolic process

Organism: Sus scrofa
Source: Gene Ontology annotations
Aspect: biological process
Evidence codes: IEA electronic annotation

The chemical reactions and pathways involving cyclic GMP, guanosine 3',5'-phosphate.

Genes annotated directly (2):
- NPR2 (natriuretic peptide receptor 2): involved in, IEA
- PDE9A (phosphodiesterase 9A): involved in, IEA

Further genes annotated to more specific terms (12):
- A0A8W4FHF6
- GUCY1A1 (guanylate cyclase 1 soluble subunit alpha 1)
- GUCY1A2 (guanylate cyclase 1 soluble subunit alpha 2)
- GUCY1B1 (guanylate cyclase 1 soluble subunit beta 1)
- GUCY2C (guanylate cyclase 2C)
- GUCY2D (guanylate cyclase 2D, retinal)
- LOC100625149 (guanylate cyclase soluble subunit beta-2)
- NPPA (natriuretic peptide A)
- NPPB (natriuretic peptide B)
- NPPC (natriuretic peptide C)
- NPR1 (natriuretic peptide receptor 1)
- PDE2A (phosphodiesterase 2A)

Identifier: GO:0046068
Synonyms: cGMP metabolism
Parent terms: is a purine ribonucleotide metabolic process; is a cyclic purine nucleotide metabolic process
Child terms with annotated genes: cGMP biosynthetic process (12); cGMP catabolic process (2)
